Phospholipidosis
Rattus norvegicus, Rat Genome Database disease ontology annotations

Conditions characterized by abnormal phospholipid deposition due to disturbance in lipid metabolism.

Identifier: DOID:9007398
Synonyms: phospholipidoses
Parent terms: is a lipid storage disease
Evidence codes: IEP expression pattern

Genes annotated directly (1):
- Fcgr2b (Fc gamma receptor 2B): IEP PMID:25580480
